Organism: Homo sapiens
Source: miEAA, GO Annotations indirect mature

microRNAs (68):
- hsa-miR-665
- hsa-miR-219b-3p
- hsa-miR-4786-5p
- hsa-miR-1178-5p
- hsa-miR-7847-3p
- hsa-miR-548z
- hsa-miR-4487
- hsa-miR-6792-3p
- hsa-miR-6754-5p
- hsa-miR-3135b
- hsa-miR-4430
- hsa-miR-6880-5p
- hsa-miR-548s
- hsa-miR-6499-3p
- hsa-miR-7515
- hsa-miR-558
- hsa-miR-6086
- hsa-miR-615-3p
- hsa-miR-4728-3p
- hsa-miR-548bb-3p
- hsa-miR-5702
- hsa-miR-4441
- hsa-miR-29c-5p
- hsa-miR-5698
- hsa-miR-6165
- hsa-miR-6134
- hsa-miR-765
- hsa-miR-6516-5p
- hsa-miR-3160-3p
- hsa-miR-302f
- hsa-miR-6076
- hsa-miR-3926
- hsa-miR-3190-5p
- hsa-miR-494-3p
- hsa-miR-5693
- hsa-miR-548as-3p
- hsa-miR-377-5p
- hsa-miR-4293
- hsa-miR-6760-5p
- hsa-miR-3652
- hsa-miR-4270
- hsa-miR-6797-3p
- hsa-miR-7154-3p
- hsa-miR-504-3p
- hsa-miR-4324
- hsa-miR-500a-5p
- hsa-miR-5004-5p
- hsa-miR-122-5p
- hsa-miR-548h-3p
- hsa-miR-3689d
- hsa-miR-211-3p
- hsa-miR-586
- hsa-miR-4691-5p
- hsa-miR-136-3p
- hsa-miR-6761-5p
- hsa-miR-548ac
- hsa-miR-6851-5p
- hsa-miR-181b-2-3p
- hsa-miR-3943
- hsa-miR-548d-3p
- hsa-miR-1265
- hsa-miR-423-5p
- hsa-miR-455-3p
- hsa-miR-4493
- hsa-miR-143-5p
- hsa-miR-4420
- hsa-miR-181b-3p
- hsa-miR-6878-5p

microRNA set: transcription factor TFIIF complex (GO:0005674)
